Gene set: Abnormal Neurite Morphology MP:0008415
Species: Mus musculus
Database: Enrichr library MGI Mammalian Phenotype Level 4 2024
Set type: genes associated with a phenotype
Resource: http://www.informatics.jax.org/

Genes (49):
Aatk, Adgrl3, Atp9a, Avil, Basp1, Chrng, Chst14, Cpeb4, Csf1, Csmd3, Ctcf, Dscam, Ebf2, Foxp2, Fscn1, Rufy3, Gdap1, Grn, Hnrnpab, Islr2, Kif20b, L1cam, Lrrc7, Lrrk2, Ltn1,
Manf, Mbd5, Mboat7, Musk, Nap1l1, Nmnat2, Nrcam, Ntrk1, Phf21b, Plxna4, Rhoq, Rhot1, Robo1, Robo2, Sema5b, Sema6a, Sez6, Slc6a4, Sorcs2, Srrm4, Stmn2, Svbp, Zbtb20, Zic2
